Transcription factor: BARHL2 (BarH like homeobox 2)
Species: Homo sapiens
Database: ChEA3 tissue library, other lower GI
Content: genes co-expressed with the factor in samples of this tissue

Co-expressed genes (300):
PRSS3P2, CELA3A, PRSS1, CPA1, CELA2B, CPA2, PRSS3P3, AMY2B, CELA3B, PNLIPRP1, PRSS3P4, MTHFD2P5, PRSS3P5, CABP2, AHCYP8, CTRL, KRT8P10, CELA1, PNLIP, AHCYP5, RP5-1108M17.5, RPSAP28, PRSS3P1, RP11-543E8.2, RP5-837J1.1,
MT1P3, OTX2, AHCYP7, CCKAR, RP11-107C16.2, SLC39A12, NDUFB9P2, RP4-803A2.1, HTR2C, AC099535.4, RPS23P7, RP11-329A14.2, RPSAP31, NEUROG1, RP3-406A7.1, AC000077.2, RPS15AP25, RPL36AP6, AC006445.6, PSCA, AC114755.4, ALDH7A1P3, AC108039.1, GRM8, F5,
RP11-28P17.3, RPSAP23, RPL10L, RPS7P6, RPSAP25, RP11-59O2.1, RPL7P5, RP11-166J22.1, EEF1A1P27, RP11-109P14.8, RP11-92C4.4, LIPF, RP11-716A19.3, RP11-334L9.1, RPS15AP9, RP6-29D12.3, EEF1A1P10, NUCLEOLINP2, RP11-958J22.2, RPLP0P11, AC017079.3, RP11-96L14.8, NECAP1P1, MFRP, NCAN,
ARL2BPP2, BIRC8, RP5-836E8.1, SLC13A4, RP11-429H5.1, RP11-147K6.2, TTR, AHCYP2, AC005229.5, BSX, RP11-313E4.1, PTF1A, RP13-75G22.1, AC234582.1, RP11-571E6.1, CTD-2501O3.2, EEF1A1P15, PA2G4P1, RPS16P9, IRS4, ATP5MC2P1, SAR1AP1, RP11-355K23B.1, RP11-467L13.4, RP11-352B15.5,
PDIA2, HNRNPCP10, ATP4B, DDX6P1, MTCYBP5, BTF3P9, RP11-396C23.3, DPP3P1, RP11-204K16.1, RP11-39C10.1, ASS1P6, CTC-398G3.2, CLDN18, FLT1P1, PPIL1P1, RP11-467N20.7, RP11-347C18.1, CTD-2643K12.1, PNKDP1, RPL17P51, RP11-343B5.1, HINT1P2, RP11-759L5.2, COPS5P1, SLC25A5P8,
BTF3L4P3, CLIC6, RP3-510O8.3, COL9A1, CTA-714B7.4, SHC1P1, RP11-392C20.1, BRWD1P1, RP11-810O3.2, EEF1B2P2, RPL4P4, RP11-629O4.1, RP11-286H14.4, AC006026.9, BLOC1S2P1, SNRPCP8, CCT4P1, RP11-241F15.9, RP11-388B24.4, RP11-753E22.2, AIFM3, FAF2P1, CYCSP48, COL9A3, CYCSP42,
RP11-481K9.4, UTS2R, ATP5F1BP1, EEF1A1P12, TFF1, RPL17P20, MTHFD2P7, MRPL2P1, RP11-476I15.6, PHF2P2, RAB1C, MUC6, RPL7AP38, SNRPGP8, THAP12P6, RP11-361A23.3, RP11-77P16.1, HLA-DRB8, FAM8A3P, RP11-672L10.5, AC004920.2, RHBDF1P1, API5P1, RP11-411B10.5, RPS8P3,
CTD-2122P11.1, WIF1, PCDHGB6, AC021021.1, NACA3P, CCNQP2, DLK1, CASR, RAX, RP11-815J4.5, RPLP0P6, ZIC1, PABPC1P10, BMI1P1, ANXA10, RP11-524L6.2, RP4-724P12.1, COL8A2, COX5BP1, VDAC1P10, RP11-543B16.2, CCDC140, LA16C-3G11.7, CILP2, RP11-322A17.1,
C1DP2, RAD23BP2, GFAP, ZIC4, RP11-560G2.2, IGLCOR22-1, FXYD6P1, PES1P2, FTH1P5, CLIC1P1, RP11-451J24.1, KRT18P43, IMPDH1P4, DPP3P2, PAX3, CDK7P1, CTD-2620I22.2, ENTR1P2, SEPTIN7P8, RP3-426I6.2, RP11-96C23.12, RP1-37N7.5, SLC22A17, RP11-66B24.3, RP11-136G2.1,
HNRNPA3P16, RP11-129H15.4, CFL1P4, RP11-342M1.7, AC009502.1, SDC4P, RPL4P3, AC009263.2, AMH, RP11-636N17.1, RIOK3P1, ATP5PBP7, SLC26A9, FZD8, MSNP1, AC125238.2, CTRB2, HMGB1P12, CEL, COL9A2, BPIFB3, CHCHD3P1, FGF23, GNAI2P1, ABCF2P1,
TUBB4BP7, MTCO1P35, TUBB8P6, COL4A6, RP3-486I3.4, PAICSP2, AC005014.5, CTD-2061E19.1, SBF1P1, GRIK5, EIF5P1, CLPS, HNRNPA1P18, BARX1, MTND5P10, HNRNPH1P2, RP11-305L7.5, SYCN, RPS8P6, ZIC2, NPM1P8, LAPTM4BP1, AC010095.6, CTD-2533K21.1, BHLHE23,
RPL29P24, RP11-416L21.2, RP4-655L22.4, RP11-804M7.2, TMED10P1, MUC5AC, NTN1, BTBD17, ST13P18, CTRB1, IGLON5, PARP1P1, NFIX, RP11-438O11.1, RP11-615I2.3, CCNQP3, VDAC1P6, RAP1BP1, RP11-379K17.2, MRM3P2, RPL7AP66, TAB3P1, NUS1P4, CRB2, RP1-146I3.1
